wybutosine biosynthetic process
Caenorhabditis elegans, Gene Ontology annotations

The chemical reactions and pathways resulting in the formation of wybutosine, 3H-imidazo[1,2-alpha]purine-7-butanoic acid, 4,9-dihydro- alpha-[(methoxycarbonyl)amino]- 4,6-dimethyl-9-oxo- 3-beta-D-ribofuranosyl methyl ester, a modified nucleoside found in some tRNA molecules.

Identifier: GO:0031591
Synonyms: yW biosynthesis; yW biosynthetic process
Parent terms: is a tRNA modification; is a glycosyl compound biosynthetic process
Aspect: biological process
Evidence codes: IBA biological aspect of ancestor

Genes annotated directly (1):
- F40F9.10 (tRNA(Phe) (4-demethylwyosine(37)-C(7)) aminocarboxypropyltransferase): involved in, IBA
